microRNA set: cytokine-mediated signaling pathway
Species: Homo sapiens
Database: miEAA, miRPathDB GO Biological process mature

microRNAs (63):
- hsa-miR-1-3p
- hsa-miR-101-3p
- hsa-miR-1181
- hsa-miR-124-3p
- hsa-miR-125a-5p
- hsa-miR-125b-5p
- hsa-miR-126-3p
- hsa-miR-1277-3p
- hsa-miR-132-3p
- hsa-miR-133a-3p
- hsa-miR-133b
- hsa-miR-135a-5p
- hsa-miR-135b-5p
- hsa-miR-138-5p
- hsa-miR-139-5p
- hsa-miR-143-3p
- hsa-miR-144-3p
- hsa-miR-145-5p
- hsa-miR-146a-5p
- hsa-miR-148a-3p
- hsa-miR-152-3p
- hsa-miR-155-5p
- hsa-miR-15a-5p
- hsa-miR-15b-5p
- hsa-miR-181a-5p
- hsa-miR-183-5p
- hsa-miR-184
- hsa-miR-18a-5p
- hsa-miR-199a-5p
- hsa-miR-200a-3p
- hsa-miR-200b-3p
- hsa-miR-200c-3p
- hsa-miR-203a-3p
- hsa-miR-203a-5p
- hsa-miR-204-5p
- hsa-miR-205-5p
- hsa-miR-206
- hsa-miR-21-5p
- hsa-miR-22-3p
- hsa-miR-221-3p
- hsa-miR-223-3p
- hsa-miR-224-5p
- hsa-miR-23a-3p
- hsa-miR-23b-3p
- hsa-miR-26b-5p
- hsa-miR-29a-3p
- hsa-miR-29b-3p
- hsa-miR-339-3p
- hsa-miR-34a-5p
- hsa-miR-365a-3p
- hsa-miR-378a-3p
- hsa-miR-3927-5p
- hsa-miR-429
- hsa-miR-448
- hsa-miR-451a
- hsa-miR-452-5p
- hsa-miR-4804-5p
- hsa-miR-503-3p
- hsa-miR-892b
- hsa-miR-9-5p
- hsa-miR-95-3p
- hsa-miR-96-5p
- hsa-miR-98-5p
